# Chemotherapy-Induced Febrile Neutropenia

Organism: Rattus norvegicus
Source: Rat Genome Database disease ontology annotations
Evidence codes: ISO sequence orthology

FEVER accompanied by a significant reduction in NEUTROPHIL count associated with CHEMOTHERAPY.

Genes annotated directly (8):
- Ace (angiotensin I converting enzyme): ISO PMID:24819208 | severity, ISO PMID:15806540
- Cyp3a9 (cytochrome P450, family 3, subfamily a, polypeptide 9): susceptibility, ISO PMID:19332043
- Fcgr3a (Fc gamma receptor 3A): treatment, ISO PMID:27282998
- Gstp1 (glutathione S-transferase pi 1): susceptibility, ISO PMID:25008867
- Itpa (inosine triphosphatase): ISO PMID:18685564
- Mbl2 (mannose binding lectin 2): disease progression, ISO PMID:24453114 | susceptibility, ISO PMID:20930093; ISO PMID:24819208
- Mdm2 (MDM2 proto-oncogene): susceptibility, ISO PMID:21706156
- Tp53 (tumor protein p53): susceptibility, ISO PMID:21706156

Identifier: DOID:9003020
Synonyms: Chemotherapy-Induced Febrile Neutropenias; Drug Induced Febrile Neutropenia; Drug-Induced Febrile Neutropenias
Parent terms: is a Drug-induced Neutropenia; is a Febrile Neutropenia
